Organism: Homo sapiens
Source: Rat Genome Database disease ontology annotations
Evidence codes: IAGP association of genotype and phenotype

Genes annotated directly (13):
- ASH1L (ASH1 like histone lysine methyltransferase): IAGP from ClinVar
- ATP7A (ATPase copper transporting alpha): IAGP from ClinVar PMID:28492532
- CHRNB2 (cholinergic receptor nicotinic beta 2 subunit): IAGP from ClinVar PMID:26467025
- COL3A1 (collagen type III alpha 1 chain): IAGP from ClinVar PMID:17576681
- FBN1 (fibrillin 1): IAGP from ClinVar PMID:25741868
- FLNA (filamin A): IAGP from ClinVar PMID:25741868
- GATA5 (GATA binding protein 5): IAGP from ClinVar PMID:28492532
- HNRNPU (heterogeneous nuclear ribonucleoprotein U): IAGP from ClinVar
- MYLK (myosin light chain kinase): IAGP from ClinVar PMID:25741868
- PHACTR1 (phosphatase and actin regulator 1): susceptibility, IAGP PMID:25420145
- SCN4A (sodium voltage-gated channel alpha subunit 4): IAGP from ClinVar PMID:1310898
- TGFBR1 (transforming growth factor beta receptor 1): IAGP from ClinVar PMID:23064905
- TGFBR2 (transforming growth factor beta receptor 2): IAGP from ClinVar PMID:25741868

Disease: ARTERIAL DISSECTION
Identifier: DOID:9001528
Parent terms: is a artery disease
